mesenchyme of proximal genital tubercle of female
Mus musculus, Alliance of Genome Resources curated wild-type expression

Identifier: EMAPA:31534
Parent terms: is a genital tubercle mesenchyme of female; part of proximal genital tubercle of female
Aspect: anatomical structure

Genes expressed here (14):
- Igfbp2 (insulin-like growth factor binding protein 2): (TS21, RNA in situ)
- Dsc3 (desmocollin 3): (TS21, RNA in situ)
- Dsg2 (desmoglein 2): (TS21, RNA in situ)
- Lef1 (lymphoid enhancer binding factor 1): (TS21, RNA in situ)
- Osr2 (odd-skipped related 2): (TS21, RNA in situ)
- Serpinb3b (serine (or cysteine) peptidase inhibitor, clade B (ovalbumin), member 3B): (TS21, RNA in situ)
- Tspan12 (tetraspanin 12): (TS21, RNA in situ)
- Hs3st3b1 (heparan sulfate (glucosamine) 3-O-sulfotransferase 3B1): (TS21, RNA in situ)
- Hoxb13 (homeobox B13): (TS21, RNA in situ)
- Wif1 (Wnt inhibitory factor 1): (TS21, RNA in situ)
- Cxcl14 (C-X-C motif chemokine ligand 14): (TS21, RNA in situ)
- Dlx6os1 (distal-less homeobox 6, opposite strand 1): (TS21, RNA in situ)
- Gja1 (gap junction protein, alpha 1): (TS21, RNA in situ)
- Frzb (frizzled-related protein): (TS21, RNA in situ)
